Gene list: protein methylation variant WBPhenotype:0001383
Species: Caenorhabditis elegans
Database: WormEnrichr library RNAi Phenotypes WormBase 2018
Set type: genes associated with a phenotype

Genes (9):
- ama-1 (DNA-directed RNA polymerase II subunit RPB1)
- cdk-9 (putative cyclin-dependent kinase 9)
- mes-2 (Histone-lysine N-methyltransferase mes-2)
- nos-2 (Nanos-type domain-containing protein)
- prmt-1 (Protein arginine N-methyltransferase 1)
- prmt-5 (Protein arginine N-methyltransferase 5)
- set-16 (PHD-type domain-containing protein)
- tlk-1 (Protein kinase domain-containing protein;Serine/threonine-protein kinase tousled-like 1)
- utx-1 (JmjC domain-containing protein)
